Ferroptosis suppressors, FerrDb: gene and evidence
Organism: Homo sapiens
Each line gives the evidence, then the gene.

Also, silencing circ-IARS weakened OS cell proliferation and invasion, yet enhanced cell ferroptosis [Circ-IARS inhibits Ferroptosis; validated; PMID 38958715] -> Circ-IARS
GPER1 deficiency potentiated the cytotoxic effect of cisplatin by inducing ferroptosis [GPER1 promotes SREBP1, SREBP1 promotes SCD1, SCD1 inhibits Ferroptosis; validated; PMID 38383297] GPR30 activation inhibited ferroptosis and slowed down OA progression in mice [GPER1 promotes YAP1, YAP1 inhibits Ferroptosis; validated; PMID 38318490] -> GPER1
Overexpression of NORAD promoted VSMC growth and inhibited the ferroptosis induced by AngII [NORAD promotes GPX4, GPX4 inhibits Ferroptosis; validated; PMID 38383916] Our findings reveal that NORAD plays a critical role in endothelial cell proliferation, migration, and apoptosis, and its silencing induces ferroptosis [NORAD inhibits Ferroptosis; validated; PMID 39414920] -> NORAD
The present study demonstrated that circ-CDK8 promotes the SLC7A11 expression by competitive sponging of miR-615-5p to prevent the ferroptosis of OSCC cells [Circ-CDK8 promotes SLC7A11, SLC7A11 inhibits Ferroptosis; validated; PMID 39170701] -> Circ-CDK8
Up-regulated ORC1 promotes lung adenocarcinoma by inhibiting ferroptosis via SLC7A11 dependent pathway [ORC1 promotes SLC7A11, SLC7A11 inhibits Ferroptosis; validated; PMID 38756571] -> ORC1
In a word, GLP1R was up-regulated in EC and its up-regulation facilitated the proliferative and metastatic potentials, and protected cells from ferroptosis, thereby accelerating EC progression [GLP1R promotes GPX4, GPX4 inhibits Ferroptosis; validated; PMID 38269495] -> GLP1R
LncRNA-PVT1 Inhibits Ferroptosis through Activating STAT3/GPX4 Axis to Promote Osteosarcoma Progression [PVT1 promotes STAT3, STAT3 promotes GPX4, GPX4 inhibits Ferroptosis; validated; PMID 38940027] -> PVT1
CPT1B maintains redox homeostasis and inhibits ferroptosis to induce gemcitabine resistance via the KEAP1/NRF2 axis in pancreatic cancer [CPT1B inhibits KEAP1, KEAP1 inhibits NRF2, NRF2 inhibits Ferroptosis; validated; PMID 38302326] -> CPT1B
TRIM34 suppresses ferroptosis in HCC cells [TRIM34 inhibits UPF1, UPF1 inhibits GPX4, GPX4 inhibits Ferroptosis; validated; PMID 38704136] -> TRIM34
STAT5B Suppresses Ferroptosis by Promoting DCAF13 Transcription to Regulate p53/xCT Pathway to Promote Mantle Cell Lymphoma Progression [STAT5B promotes DCAF13, DCAF13 inhibits Ferroptosis; validated; PMID 38979130] -> STAT5B
miR-339-5p suppresses ferroptosis in liver cancer cells [MIR339 inhibits ATG7, ATG7 promotes FTH1, FTH1 promotes Ferroptosis; validated; PMID 38628842] -> MIR339
BUB1 Promotes Gemcitabine Resistance in Pancreatic Cancer Cells by Inhibiting Ferroptosis [BUB1 inhibits NF2, NF2 promotes MOB1, MOB1 inhibits YAP, YAP inhibits Ferroptosis; validated; PMID 38672622] -> BUB1
Further studies showed that circ_WASF2 could attenuate ferroptosis by targeting miR-634 and the downstream glutathione peroxidase 4 (GPX4) [circ_WASF2 inhibits miR-634, miR-634 inhibits GPX4, GPX4 inhibits Ferroptosis; validated; PMID 38704809] -> circ_WASF2
BMSC-Exo carrying miR-223-3p can effectively suppress the expression of HDAC2, ultimately leading to reduce HBx-induced ferroptosis in podocytes by targeting HDAC2 with miR-223-3p and downregulating STAT3 phosphorylation [MIR223 inhibits HDAC2, HDAC2 promotes STAT3, STAT3 promotes Ferroptosis; validated; PMID 38444939] -> MIR223
Inhibition of NEK2 enhanced the ferroptosis sensitivity of gastric cancer cells [NEK2 promotes (Keap1/Nrf2), (Keap1/Nrf2) inhibits Ferroptosis; validated; PMID 38503948] -> NEK2
KCNA1 promotes the growth and invasion of glioblastoma cells through ferroptosis inhibition via upregulating SLC7A11 [KCNA1 promotes SLC7A11, SLC7A11 inhibits Ferroptosis; validated; PMID 38172959] -> KCNA1
ALAS2 overexpression inhibits H2O2-induced ferroptosis in MOVAS via GATA1 knockdown [ALAS2 promotes GATA1, GATA1 inhibits Ferroptosis; validated; PMID 38738239] -> ALAS2
WWP2 protects against sepsis-induced cardiac injury through inhibiting cardiomyocyte ferroptosis [WWP2 inhibits FACL4, FACL4 promotes Ferroptosis; validated; PMID 38591063] -> WWP2
Knockdown of FBI-1 induced the ferroptosis of PC-3 cells [ZBTB7A inhibits SP1, SP1 promotes miRNA-324-3p, miRNA-324-3p inhibits GPX4, GPX4 inhibits Ferroptosis; validated; PMID 38947389] -> ZBTB7A
LncRNA MACC1-AS1 induces gemcitabine resistance in pancreatic cancer cells through suppressing ferroptosis [MACC1-AS1 promotes STK33, STK33 promotes GPX4, GPX4 inhibits Ferroptosis; validated; PMID 38413579] -> MACC1-AS1
MiR-342-5p Inhibited RSL3-Induced Ferroptosis in MCAO/R Mice [MIR342 inhibits ACSL4, ACSL4 promotes Ferroptosis; validated; PMID 39077373] -> MIR342
Our findings indicate that EIF2S1 appears to facilitate the progression of NB by protecting tumor cells from ferroptosis through modulating GPX4 and SLC7A11 expression [EIF2S1 promotes GPX4, GPX4 inhibits Ferroptosis; validated; PMID 39465005] -> EIF2S1
Knockdown of circ_0082374 Suppresses NSCLC Cell Proliferation and Metastasis and Enhances Ferroptosis by Regulating miR-491-5p [circ_0082374 inhibits miR-491-5p, miR-491-5p inhibits GPX4, GPX4 inhibits Ferroptosis; validated; PMID 38438754] -> Circ_0082374
HTRA1 suppresses the ferroptosis of CRC cells [HTRA1 promotes SLC7A11, SLC7A11 inhibits Ferroptosis; validated; PMID 38740771] -> HTRA1
circ_UTRN inhibits ferroptosis of ARJ21 cells to attenuate acute pancreatitis progression by regulating the miR-760-3p/FOXO1/GPX4 axis [circ_UTRN inhibits miR-760-3p, miR-760-3p inhibits FOXO1, FOXO1 promotes GPX4, GPX4 inhibits Ferroptosis; validated; PMID 38379665] -> circ_UTRN
